# transforming growth factor beta receptor binding

Organism: Caenorhabditis elegans
Source: Gene Ontology annotations
Aspect: molecular function
Evidence codes: ISS sequence or structural similarity

Binding to a transforming growth factor beta receptor.

Genes annotated directly (2):
- daf-7 (Dauer larva development regulatory growth factor daf-7): enables, ISS PMID:8910282
- unc-129 (BMP-like protein unc-129): enables, ISS PMID:9685266

Further genes annotated to more specific terms (1):
- sma-10 (Leucine-rich repeats and immunoglobulin-like domains protein sma-10)

Identifier: GO:0005160
Synonyms: TGF-beta receptor binding; TGFbeta receptor binding
Parent terms: is a cytokine receptor binding
Child terms with annotated genes: type II transforming growth factor beta receptor binding (1); type I transforming growth factor beta receptor binding (1)
